Organism: Homo sapiens
Source: Gene Ontology annotations
Aspect: cellular component
Evidence codes: IMP mutant phenotype

Genes annotated directly (1):
- BIN1 (bridging integrator 1): part of, IMP PMID:19004523

GO term: lipid tube
A macromolecular complex that contains a tube of lipid surrounded by a protein coat.
Identifier: GO:0060987
Parent terms: is a protein-lipid complex
